Organism: Mus musculus
Source: Mouse Genome Informatics, Mammalian Phenotype annotations of single-gene genotypes

Genes whose perturbation gives this phenotype (17):
- Apoe (apolipoprotein E): Apoe<tm1Unc>/Apoe<tm1Unc> PMID:16051453
- Arhgap18 (Rho GTPase activating protein 18): Arhgap18<tm1a(KOMP)Wtsi>/Arhgap18<tm1a(KOMP)Wtsi> PMID:28701309
- Col3a1 (collagen, type III, alpha 1): Col3a1<tm1Jae>/Col3a1<tm1Jae> PMID:9050868
- Efemp2 (epidermal growth factor-containing fibulin-like extracellular matrix protein 2): Efemp2<tm1Dgen>/Efemp2<tm1Dgen> PMID:16478991
- Eln (elastin): Eln<tm1Dyl>/Eln<tm1Dyl> PMID:9607766
- Emilin1 (elastin microfibril interfacer 1): Emilin1<tm1Gmb>/Emilin1<tm1Gmb> PMID:14701737
- Fbn1 (fibrillin 1): Fbn1<tm1Hcd>/Fbn1<+> PMID:15254584
- Kl (klotho): Kl<ecalc1>/Kl<ecalc1> PMID:25860694
- Klf5 (Kruppel-like transcription factor 5): Klf5<tm1Rng>/Klf5<+> PMID:12101409
- Lox (lysyl oxidase): Lox<tm1Ikh>/Lox<tm1Ikh> PMID:12473682
- Mus81 (MUS81 structure-specific endonuclease subunit): Mus81<tm1Esse>/Mus81<tm1Esse> PMID:17293478; Mus81<tm1Esse>/Mus81<+> PMID:17293478
- Plod1 (procollagen-lysine, 2-oxoglutarate 5-dioxygenase 1): Plod1<tm1Soin>/Plod1<tm1Soin> PMID:17197443
- Ptgis (prostaglandin I2 (prostacyclin) synthase): Ptgis<tm1Tada>/Ptgis<tm1Tada> PMID:12403673
- Slc2a10 (solute carrier family 2 (facilitated glucose transporter), member 10): Slc2a10<G128E>/Slc2a10<G128E> PMID:19028722
- Smyd3 (SET and MYND domain containing 3): Smyd3<em1Yzzh>/Smyd3<em1Yzzh> PMID:32779886
- Tgfb2 (transforming growth factor, beta 2): Tgfb2<tm1Doe>/Tgfb2<+> PMID:22772368
- Timp3 (tissue inhibitor of metalloproteinase 3): Timp3<tm1Osya>/Timp3<tm1Osya> PMID:23144462

Further genes annotated to more specific terms (36):
- Abcc9 (ATP-binding cassette, sub-family C member 9)
- Acadm (acyl-Coenzyme A dehydrogenase, medium chain)
- Acta2 (actin alpha 2, smooth muscle, aorta)
- Atp7a (ATPase, copper transporting, alpha polypeptide)
- Col1a1 (collagen, type I, alpha 1)
- Csf2 (colony stimulating factor 2 (granulocyte-macrophage))
- Cul3 (cullin 3)
- Cybb (cytochrome b-245, beta polypeptide)
- Ddr1 (discoidin domain receptor family, member 1)
- Des (desmin)
- Fbln5 (fibulin 5)
- Fkbp10 (FK506 binding protein 10)
- Gulo (gulonolactone (L-) oxidase)
- Hey2 (hairy/enhancer-of-split related with YRPW motif 2)
- Hras (Hras proto-oncogene, GTPase)
- Idua (iduronidase, alpha-L)
- Klf15 (Kruppel-like transcription factor 15)
- Klf2 (Kruppel-like transcription factor 2 (lung))
- Lmna (lamin A)
- Ltbp4 (latent transforming growth factor beta binding protein 4)
- Mgp (matrix Gla protein)
- Mirc32
- Mirc33
- Mrtfb (myocardin related transcription factor B)
- Pdgfb (platelet derived growth factor subunit B)
- Pepd (peptidase D)
- Poldip2 (polymerase (DNA-directed), delta interacting protein 2)
- Ramp2 (receptor (calcitonin) activity modifying protein 2)
- S1pr1 (sphingosine-1-phosphate receptor 1)
- Tab1 (TGF-beta activated kinase 1/MAP3K7 binding protein 1)
- Tgfbr1 (transforming growth factor, beta receptor I)
- Tgfbr2 (transforming growth factor, beta receptor II)
- Thsd4 (thrombospondin, type I, domain containing 4)
- Tmbim1 (transmembrane BAX inhibitor motif containing 1)
- Vav2 (vav guanine nucleotide exchange factor 2)
- Vav3 (vav guanine nucleotide exchange factor 3)

Phenotype: abnormal aorta wall morphology
any structural anomaly of the part of the aorta that encloses the luminal space
Identifier: MP:0009866
Parent terms: is a abnormal aorta morphology
Child terms with annotated genes: abnormal aorta tunica adventitia morphology (11); abnormal aorta tunica intima morphology (4); abnormal aorta tunica media morphology (41); increased aorta wall thickness (10); decreased aorta wall thickness (4)
